Organism: Homo sapiens
Source: Gene Ontology annotations
Aspect: molecular function
Evidence codes: EXP inferred from experiment; IBA biological aspect of ancestor; IDA direct assay; IEA electronic annotation; ISS sequence or structural similarity; TAS traceable author statement

Genes annotated directly (3):
- PIKFYVE (phosphoinositide kinase, FYVE-type zinc finger containing): enables, IDA PMID:22621786; EXP PMID:33098764; IDA (part of positive regulation of cGAS/STING signaling pathway) PMID:41639454; IEA; 2 more
- PIP5K1A: enables, TAS
- PIP5K1B: enables, TAS

Complexes and other annotated entities (1):
- PtdIns(3,5)P2 regulatory complex: enables, IDA PMID:18950639

GO term: 1-phosphatidylinositol-3-phosphate 5-kinase activity
Catalysis of the reaction: a 1-phosphatidyl-1D-myo-inositol 3-phosphate + ATP = a 1-phosphatidyl-1D-myo-inositol 3,5-bisphosphate + ADP + H+.
Identifier: GO:0000285
Synonyms: phosphatidylinositol-3-phosphate 5-kinase activity
Parent terms: is a phosphatidylinositol kinase activity
